# transmembrane transporter activity

Organism: Macaca mulatta
Source: Gene Ontology annotations
Aspect: molecular function
Further genes annotated only to more specific terms: 867
Evidence codes: IBA biological aspect of ancestor; IEA electronic annotation; ISS sequence or structural similarity

Enables the transfer of a substance, usually a specific substance or a group of related substances, from one side of a membrane to the other.

Genes annotated directly (1):
- SLC22A6 (solute carrier family 22 member 6): enables, IEA; ISS

Genes annotated directly: enables, IEA (153):
ABCB9, ABCC1, ABCC11, ABCC13, ABCC2, ABCC3, ABCC4, ABCC6, ABCC9, ANKH, CNNM2, CNNM3, CNNM4, FLVCR1, FLVCR2, GJA1, LOC114669760, LOC715795, MFSD1, MFSD8, MIF, MMGT1, OSCP1, RALBP1, SLC12A1,
SLC12A2, SLC12A3, SLC12A4, SLC12A5, SLC12A6, SLC12A7, SLC12A9, SLC13A1, SLC13A2, SLC13A3, SLC13A5, SLC15A1, SLC15A2, SLC15A3, SLC15A4, SLC16A1, SLC16A10, SLC16A11, SLC16A13, SLC16A14, SLC16A2, SLC16A3, SLC16A4, SLC16A5, SLC16A6,
SLC16A7, SLC16A8, SLC16A9, SLC17A3, SLC17A5, SLC17A6, SLC17A7, SLC17A8, SLC17A9, SLC18A1, SLC18A2, SLC18A3, SLC18B1, SLC22A1, SLC22A13, SLC22A16, SLC22A2, SLC22A4, SLC22A5, SLC22A7, SLC22A8, SLC23A1, SLC23A2, SLC23A3, SLC29A2,
SLC29A3, SLC29A4, SLC2A1, SLC2A10, SLC2A11, SLC2A12, SLC2A13, SLC2A2, SLC2A3, SLC2A4, SLC2A5, SLC2A7, SLC2A8, SLC2A9, SLC35A3, SLC35F1, SLC35F2, SLC35F6, SLC37A1, SLC37A2, SLC37A3, SLC37A4, SLC41A1, SLC41A2, SLC41A3,
SLC43A1, SLC43A2, SLC44A1, SLC44A4, SLC45A1, SLC45A2, SLC45A3, SLC45A4, SLC47A1, SLC49A3, SLC51B, SLC5A1, SLC5A10, SLC5A11, SLC5A12, SLC5A2, SLC5A3, SLC5A5, SLC5A6, SLC5A7, SLC5A8, SLC60A1, SLC67A1, SLC71A1, SLC7A1,
SLC7A10, SLC7A11, SLC7A13, SLC7A14, SLC7A2, SLC7A3, SLC7A4, SLC7A5, SLC7A6, SLC7A7, SLC7A8, SLC7A9, SLCO1A2, SLCO1B1, SLCO1B3, SLCO1C1, SLCO2A1, SLCO2B1, SLCO3A1, SLCO4A1, SLCO4C1, SLCO5A1, SV2A, SV2B, SV2C,
SVOP, TIMM23, UCP1

Genes annotated directly: enables, IEA; IBA (15):
- SLC17A2 (solute carrier family 17 member 2)
- SLC46A3 (solute carrier family 46 member 3)
- SLC22A31 (solute carrier family 22 member 31)
- SLC22A12 (solute carrier family 22 member 12)
- SLC47A2 (solute carrier family 47 member 2)
- SLC22A3 (solute carrier family 22 member 3)
- SLC46A1 (solute carrier family 46 member 1)
- SLC44A2 (solute carrier family 44 member 2)
- SPNS2 (SPNS lysolipid transporter 2, sphingosine-1-phosphate)
- SLC5A9 (solute carrier family 5 member 9)
- SLC22A23 (solute carrier family 22 member 23)
- SLC2A6 (solute carrier family 2 member 6)
- SLC5A4 (solute carrier family 5 member 4)
- SLC46A2 (solute carrier family 46 member 2)
- SLC22A17 (solute carrier family 22 member 17)

Genes annotated directly: enables, IBA; IEA (17):
- CNNM1 (cyclin and CBS domain divalent metal cation transport mediator 1)
- SLC13A4 (solute carrier family 13 member 4)
- SLC15A5 (solute carrier family 15 member 5)
- SLC16A12 (solute carrier family 16 member 12)
- SLC17A1 (solute carrier family 17 member 1)
- SLC17A4 (solute carrier family 17 member 4)
- SLC22A14 (solute carrier family 22 member 14)
- SLC22A15 (solute carrier family 22 member 15)
- SLC44A3 (solute carrier family 44 member 3)
- SLC44A5 (solute carrier family 44 member 5)
- SLC51A (solute carrier family 51 member A)
- SLC67A2 (solute carrier family 67 member 2)
- SLC71A2 (solute carrier family 71 member 2)
- SLC75A1 (solute carrier family 75 member 1)
- SPNS1 (SPNS lysolipid transporter 1, lysophospholipid)
- SPNS3 (SPNS lysolipid transporter 3, sphingosine-1-phosphate (putative))
- SVOPL (SVOP like)

Genes annotated directly: enables, IBA (15):
LETM2 LOC695041 SFXN1 SFXN3 SFXN4 SLC25A11 SLC25A27 SLC25A30 SLC25A45 SLC25A48 SLC35A4 SLC35A5 TMEM184A TMEM184C WARS1

Identifier: GO:0022857
Parent terms: is a transporter activity
Child terms with annotated genes: amine transmembrane transporter activity (8); neurotransmitter transmembrane transporter activity (16); water transmembrane transporter activity (17); monoatomic ion transmembrane transporter activity (710); molybdate ion transmembrane transporter activity (1); bicarbonate transmembrane transporter activity (32); nitrate transmembrane transporter activity (1); carbohydrate transmembrane transporter activity (33); polyol transmembrane transporter activity (8); amino acid transmembrane transporter activity (99); polyamine transmembrane transporter activity (11); urea transmembrane transporter activity (6); nucleobase transmembrane transporter activity (6); choline transmembrane transporter activity (15); heme transmembrane transporter activity (10); efflux transmembrane transporter activity (13); organophosphate ester transmembrane transporter activity (55); quaternary ammonium group transmembrane transporter activity (13); alcohol transmembrane transporter activity (7); nucleobase-containing compound transmembrane transporter activity (60); oxidative phosphorylation uncoupler activity (4); toxin transmembrane transporter activity (6); passive transmembrane transporter activity (476); active transmembrane transporter activity (381); macromolecule transmembrane transporter activity (19); carbon dioxide transmembrane transporter activity (4); oligopeptide transmembrane transporter activity (13); xenobiotic transmembrane transporter activity (27); carboxylic acid transmembrane transporter activity (175); modified amino acid transmembrane transporter activity (26); vitamin transmembrane transporter activity (31); lipid transmembrane transporter activity (46); acetate ester transmembrane transporter activity (4); azole transmembrane transporter activity (13); carbohydrate derivative transmembrane transporter activity (58); sulfur compound transmembrane transporter activity (58); salt transmembrane transporter activity (11); peptide transmembrane transporter activity (8); dimethylarginine transmembrane transporter activity (1)
